# GOBP_PENTOSE_METABOLIC_PROCESS

Organism: Homo sapiens
Source: MSigDB 2026.2.Hs, GO biological process

pentose metabolic process

Members (11):
- DHDH (dihydrodiol dehydrogenase)
- OTOGL (otogelin like)
- RPIA (ribose 5-phosphate isomerase A)
- OTOG (otogelin)
- G6PD (glucose-6-phosphate dehydrogenase)
- XYLB (xylulokinase)
- DCXR (dicarbonyl and L-xylulose reductase)
- RBKS (ribokinase)
- UXS1 (UDP-glucuronate decarboxylase 1)
- NUDT5 (nudix hydrolase 5)
- FGGY (FGGY carbohydrate kinase domain containing)

Exact source: GO:0019321
